# Leukemia, Myeloid, Chronic

Organism: Homo sapiens
Source: Harmonizome dataset HuGE Navigator Gene-Phenotype Associations
Set type: phenotype
Association: gene-phenotype associations by automated GWAS curation
Measurement: genetic association by text-mining

Genes (40):
- KIR3DL2 (killer cell immunoglobulin like receptor, three Ig domains and long cytoplasmic tail 2)
- KIR3DL3 (killer cell immunoglobulin like receptor, three Ig domains and long cytoplasmic tail 3)
- RUNX1 (RUNX family transcription factor 1)
- XRCC1 (X-ray repair cross complementing 1)
- ABCB1 (ATP binding cassette subfamily B member 1)
- HLA-A (major histocompatibility complex, class I, A)
- NQO1 (NAD(P)H quinone dehydrogenase 1)
- MYH11 (myosin heavy chain 11)
- GSTT1 (glutathione S-transferase theta 1)
- HLA-DQA1 (major histocompatibility complex, class II, DQ alpha 1)
- ZBTB16 (zinc finger and BTB domain containing 16)
- KIR2DS5 (killer cell immunoglobulin like receptor, two Ig domains and short cytoplasmic tail 5)
- KIR3DL1 (killer cell immunoglobulin like receptor, three Ig domains and long cytoplasmic tail 1)
- CYP3A5 (cytochrome P450 family 3 subfamily A member 5)
- KIR2DL5A (killer cell immunoglobulin like receptor, two Ig domains and long cytoplasmic tail 5A)
- GSTM1 (glutathione S-transferase mu 1)
- GSTA1 (glutathione S-transferase alpha 1)
- HLA-DQB1 (major histocompatibility complex, class II, DQ beta 1)
- KIR2DP1 (killer cell immunoglobulin like receptor, two Ig domains pseudogene 1)
- TYMS (thymidylate synthetase)
- HLA-B (major histocompatibility complex, class I, B)
- IL10 (interleukin 10)
- IL1A (interleukin 1 alpha)
- KMT2A (lysine methyltransferase 2A)
- TGFB1 (transforming growth factor beta 1)
- ABL1 (ABL proto-oncogene 1, non-receptor tyrosine kinase)
- KIR2DL3 (killer cell immunoglobulin like receptor, two Ig domains and long cytoplasmic tail 3)
- IFNG (interferon gamma)
- HLA-DPB1 (major histocompatibility complex, class II, DP beta 1)
- MTHFR (methylenetetrahydrofolate reductase)
- KIR2DS4 (killer cell immunoglobulin like receptor, two Ig domains and short cytoplasmic tail 4 (gene/pseudogene))
- PML (PML nuclear body scaffold)
- BCR (BCR activator of RhoGEF and GTPase)
- KIR2DL4 (killer cell immunoglobulin like receptor, two Ig domains and long cytoplasmic tail 4)
- HLA-DRB1 (major histocompatibility complex, class II, DR beta 1)
- KIR2DL1 (killer cell immunoglobulin like receptor, two Ig domains and long cytoplasmic tail 1)
- PDCD5 (programmed cell death 5)
- KIR3DS1 (killer cell immunoglobulin like receptor, three Ig domains and short cytoplasmic tail 1)
- TP53 (tumor protein p53)
- IL4 (interleukin 4)
